Organism: Homo sapiens
Source: miEAA, GO Annotations indirect mature

microRNAs (185):
hsa-miR-133a-3p, hsa-miR-3135b, hsa-miR-6812-3p, hsa-miR-518e-5p, hsa-miR-4793-3p, hsa-miR-4281, hsa-miR-335-5p, hsa-miR-1972, hsa-miR-6789-3p, hsa-miR-5003-3p, hsa-miR-6720-5p, hsa-miR-1273h-5p, hsa-miR-6511a-5p, hsa-miR-330-3p, hsa-miR-4677-5p, hsa-miR-1238-3p, hsa-miR-1827, hsa-miR-6785-5p, hsa-miR-22-5p, hsa-miR-485-3p, hsa-miR-128-3p, hsa-miR-8084, hsa-miR-4328, hsa-miR-4438, hsa-miR-4305,
hsa-miR-873-3p, hsa-miR-3672, hsa-miR-3652, hsa-miR-3620-3p, hsa-miR-30c-1-3p, hsa-miR-7703, hsa-miR-526a-5p, hsa-miR-4638-5p, hsa-miR-6892-3p, hsa-miR-3124-3p, hsa-miR-642a-5p, hsa-miR-1976, hsa-miR-939-3p, hsa-miR-603, hsa-miR-520c-5p, hsa-miR-1-3p, hsa-miR-650, hsa-miR-6780a-3p, hsa-miR-1247-3p, hsa-miR-6729-5p, hsa-miR-7152-3p, hsa-miR-6516-5p, hsa-miR-3941, hsa-miR-7111-3p, hsa-miR-3612,
hsa-miR-1236-3p, hsa-miR-892c-3p, hsa-miR-5693, hsa-miR-20a-3p, hsa-miR-4433a-3p, hsa-miR-6893-5p, hsa-miR-6831-3p, hsa-miR-6501-5p, hsa-miR-6843-3p, hsa-miR-150-5p, hsa-miR-9-5p, hsa-miR-6779-5p, hsa-miR-122-5p, hsa-miR-1-5p, hsa-miR-329-3p, hsa-miR-759, hsa-miR-30a-3p, hsa-miR-661, hsa-miR-2116-3p, hsa-miR-30d-3p, hsa-miR-6742-3p, hsa-miR-519c-5p, hsa-miR-30b-3p, hsa-miR-3689a-3p, hsa-miR-3122,
hsa-miR-3942-3p, hsa-miR-4423-5p, hsa-miR-3689c, hsa-miR-6788-5p, hsa-miR-5698, hsa-miR-4743-5p, hsa-miR-522-5p, hsa-miR-542-3p, hsa-miR-2467-3p, hsa-miR-4722-3p, hsa-miR-4284, hsa-miR-1260a, hsa-miR-3937, hsa-miR-335-3p, hsa-miR-508-5p, hsa-miR-30e-3p, hsa-miR-217-5p, hsa-miR-6741-3p, hsa-miR-4257, hsa-miR-6807-3p, hsa-miR-539-3p, hsa-miR-4777-5p, hsa-miR-138-1-3p, hsa-miR-504-5p, hsa-miR-122-3p,
hsa-miR-6089, hsa-miR-1910-3p, hsa-miR-583, hsa-miR-6864-3p, hsa-miR-4713-5p, hsa-miR-3913-5p, hsa-miR-34b-3p, hsa-miR-6727-3p, hsa-miR-4714-3p, hsa-miR-5694, hsa-miR-6747-3p, hsa-miR-3622b-5p, hsa-miR-2276-3p, hsa-miR-519b-5p, hsa-miR-26b-5p, hsa-miR-2276-5p, hsa-miR-940, hsa-miR-4768-3p, hsa-miR-518f-5p, hsa-miR-7106-5p, hsa-miR-4486, hsa-miR-2116-5p, hsa-miR-744-3p, hsa-miR-7151-3p, hsa-miR-593-5p,
hsa-miR-455-3p, hsa-miR-1307-3p, hsa-miR-504-3p, hsa-miR-766-3p, hsa-miR-532-3p, hsa-miR-3614-5p, hsa-miR-6512-3p, hsa-miR-8485, hsa-miR-149-3p, hsa-miR-6847-5p, hsa-miR-4676-3p, hsa-miR-6807-5p, hsa-miR-6776-5p, hsa-miR-4649-5p, hsa-miR-4637, hsa-miR-6736-5p, hsa-miR-6883-5p, hsa-miR-5011-5p, hsa-miR-4728-5p, hsa-miR-4755-3p, hsa-miR-452-5p, hsa-miR-1267, hsa-miR-362-3p, hsa-miR-4797-5p, hsa-miR-6881-3p,
hsa-miR-4279, hsa-miR-30c-2-3p, hsa-miR-6848-3p, hsa-miR-3689b-3p, hsa-miR-4430, hsa-miR-519a-5p, hsa-miR-143-5p, hsa-miR-450a-1-3p, hsa-miR-1262, hsa-miR-877-3p, hsa-miR-518d-5p, hsa-miR-1224-3p, hsa-miR-6513-5p, hsa-miR-4252, hsa-miR-6835-3p, hsa-miR-6499-3p, hsa-miR-6849-3p, hsa-miR-367-5p, hsa-miR-190a-3p, hsa-miR-887-5p, hsa-miR-4701-3p, hsa-miR-6808-5p, hsa-miR-523-5p, hsa-miR-4786-5p, hsa-miR-24-3p,
hsa-miR-6500-3p, hsa-miR-1292-3p, hsa-miR-670-3p, hsa-miR-676-5p, hsa-miR-5586-3p, hsa-miR-6799-5p, hsa-miR-6780a-5p, hsa-miR-142-3p, hsa-miR-627-3p, hsa-miR-1260b

microRNA set: detection of chemical stimulus involved in sensory perception of bitter taste (GO:0001580)
